Organism: Homo sapiens
Source: Alliance of Genome Resources disease annotations
Evidence codes: IAGP association of genotype and phenotype; IEA electronic annotation

Associated genes (1):
- SIX3 (SIX homeobox 3): implicated via orthology, IEA based on Six3 (Mmu) | implicated, IAGP

Disease: holoprosencephaly 2
A holoprosencephaly that has material basis in mutation in the homeobox-containing SIX3 gene on chromosome 2p21.
Identifier: DOID:0110872
Synonyms: HPE2
Parent terms: is a autosomal dominant disease; is a holoprosencephaly
